# Kmt2a (lysine (K)-specific methyltransferase 2A)

Organism: Mus musculus
Source: ChIP-Atlas target genes
Method: ChIP-seq peaks within 1 kb of the transcription start site, averaged over public experiments; at most 1,000 genes are listed

Genes ranked by mean peak score (999):
Hjurp, A730008H23Rik, Asmt, Polr2a, Srsf7, Dnajb9, Gtf2f1, Irf2, Nabp1, Eapp, Dynlt2a2, Dynlt2a3, H4c3, Arl15, Spg11, Tcte3, Calm1, Sde2, Jpt1, Sspn, Taf4, Usp18, Arl6ip1, Gtf2a1, Gtf2b,
Ermardl1, Hspa5, Tfrc, Hsp90aa1, Taf13, Btg2, Insig1, Ermard, Ermardl2, Slc20a1, Rabgef1, Rpl3, Znfx1, Txnip, Tmem229b, Mylip, Tnrc6c, Dnajb1, Lrpprc, Rapgef6, Fam53c, Poldip3, Rsrc2, Kntc1, Slc9a1,
Ftl1, H3f3b, H2ax, Apobec1, Trim25, Igtp, Tex14, Ints6, Ndel1, Marchf3, Skp1, Amd2, Amd1, Fus, Gpatch2l, Ing1, H3c15, H3c14, Calr, Trappc8, Btg1, Zfp943, Zfp942, Rps12, Topbp1,
Ccnt1, Stat1, Pcna, Dynlt1b, Psma6, Mrpl45, Fbxw7, Srsf3, Impdh2, Cirbp, H2ac18, H2ac19, Cotl1, Srsf2, Rpl23, B2m, Nup54, Tob1, Mfsd11, Srsf5, Eif1, Rbck1, Rplp0, Cmtr1, Slc25a3,
Esyt2, Cox18, Epg5, Mtch2, Cabyr, Zc3hav1, Tubb4b, Plek, Ankrd11, Dnaja1, Copg1, Zfp944, Zfp758, Mterf1a, Eif4a1, Tti2, Rps20, Mtmr14, Resf1, Ubxn1, H3c6, Ubb, Gtf3c6, P4ha1, Rdm1,
Pabpc1, Map2k1, Spty2d1, Smndc1, Irgm2, Baiap2, Birc2, Zbtb9, Tbc1d13, Man1b1, Xrn1, Uqcrfs1, Ucp2, Abhd11, Aldh3a2, Zmym6, Alg1, Oser1, Ist1, Rtn4, Rgcc, Ifih1, Pnp, Mterf1b, Aasdh,
Cep295, Rbm43, Mpc2, Dcaf6, Casp8ap2, Rps27rt, Rab13, Ddx5, Cep95, Zbtb37, Herc2, Dtx3l, Urm1, Arid5a, Fth1, Rbm39, H4c14, Calm2, Usp8, Taf4b, Arrdc2, Ghitm, Gbp7, AW549877, Dhrs11,
H2-K1, Tmem209, Ssmem1, Uspl1, Ep400, Atp7b, Alg11, Terf1, Atg5, Vamp1, Tmem33, Actb, Rnf34, Sgo1, E4f1, Eif4g2, Cltc, Gadd45b, Hnrnpab, Ippk, Sephs2, Uvssa, Stxbp3, Ppwd1, Cenpk,
Unc50, Coa5, Avl9, Serac1, Gtf2h5, Tuba4a, Rgl1, Slc25a32, Dcaf13, Tmem175, Gak, Inpp5k, Prdx1, Tuba1c, Chchd2, Tomt, Lamtor1, Chmp7, Pdss1, Cfap97, Rad23b, Mphosph9, Mtrfr, Rer1, Morn1,
Ublcp1, Herpud1, Anapc10, Abce1, Pigm, Rps3, Pitpnb, Atf4, Arpc5, Atp9b, Orc5, Mrpl10, Lrrc46, Wdr77, Atp5pb, Dennd1b, Txndc11, Nub1, Zfp869, Tram1, Epc1, Snupn, Zc3h6, Smc3, Tnfaip3,
Pcf11, Gtpbp4, Dnajc30, Bud23, Ets1, H1f2, Rsrp1, Nfe2, Nherf1, Kifc1, Adpgk, Vegfa, Gadd45a, Etfrf1, Dnai7, Parp9, Urgcp, Clta, Haus1, Zcchc17, Snrnp40, Dusp5, Tpmt, Kdm1b, Utp14b,
Acsl3, Rhob, Ddit3, Ergic2, Tnrc6b, Mphosph8, Gpx1, Sec61a2, Srpra, Foxred1, Sub1, Pms1, Ormdl1, Hyou1, Hspa14, Cdnf, Nsun6, Klf6, Ifrd1, Napepld, Selenok, Emc7, Utp15, Ankra2, Slc3a2,
Lrrc28, Csnk1a1, Ppp1r2, Npm1, Zfand2a, Nop2, Hexim1, Mtf2, 4833420G17Rik, Rmnd1, Dcph1, Faf1, Stmn1, Mief1, Oxsm, Nrdc, Ier5, Ranbp2, H4c11, Gmfb, Adam10, Pole4, Ccdc15, Tmem183a, Zfp868,
Yif1b, Fam227b, Dtwd1, Morc2a, Hspa8, A130010J15Rik, Npc2, Isca2, Tank, Irs2, Anapc4, Mad2l1bp, Wdr45b, Abcf1, Scrn3, Cirsr, Sertad1, G3bp2, Zfp408, Sod1, Psmd8, Hibch, Ipp, Atg16l1, Zswim3,
Acot8, Rpl22l1, H3c13, H2bc18, H2-T22, Gm6034, Psmb2, Azin1, Dtwd2, Prmt7, Hnrnph1, Ociad1, Tapbpl, Cep85, Tcta, Rhoa, Tm2d1, Gpn3, Fam216a, Nup107, Nufip2, Tmx1, Slc38a2, BC005537, Nars1,
Tdp2, Acot13, Cox10, Coa6, Thrap3, Ccm2, Timmdc1, Pdp1, Arl5b, Lamtor3, Clic4, Prkag1, Pts, Trim56, Nop58, Scamp3, Ngly1, Pkd1, Tollip, Mad2l1, Glce, Tmem126b, Zfp706, Thumpd3, Eif3j2,
Eif3j1, Dusp10, 1700056E22Rik, Lims1, Erlin2, Paxip1, Cap1, Caprin2, Zfand5, H3c7, Rmc1, Pnrc1, Pofut2, Sec61a1, Gapdh, Atf2, Phf7, Bap1, Raver1, Med17, Raly, Tra2b, H1f4, Slc18a1, Atp6v1b2,
Clptm1l, Palb2, Dctn5, Tatdn1, Ndufb9, Hnrnpa2b1, Cbx3, Ddb1, Cnot10, Hmgb2, Tasor2, Gadd45g, Tmem65, Ctnnb1, Nmi, Kifc5b, Rrn3, Ifnar1, Snx8, Trip4, Szt2, Med8, Hibadh, Atg4d, Psmd5,
Naa35, Ankrd37, Eif2s1, Atp6v1d, Med6, Isca1, Alyref2, Ubn1, Ppme1, Glyr1, C2cd3, Aplp2, Rragc, Nat10, Wsb1, Parp2, Mcoln1, Tapbp, Usp36, H2bc9, Otud6b, Eif4e, Incenp, Tubg1, Retreg3,
Rps7, Ilrun, Hsd17b7, Aacs, Hexim2, Uba6, Tpt1, Smim14, Mtr, Sec31a, Uap1, Zc3h15, Mrpl52, Morc3, Nt5c3, Ddx24, Ccdc97, Rab7, Ddit4, Tap2, Ikzf5, Hoxb8, Acadsb, Katna1, Abhd10,
Sppl2a, Crebrf, Amn1, Usp48, Tgoln2, Tgoln1, Jak1, Dhx8, Msto1, Tmem41b, Sgk1, Pomp, Sf3b4, Gm2a, Tmem39a, Zfp655, Cct8, Med21, Tcf4, Usp32, Psmd12, Opa3, Nudt1, Rpl15, Nkiras1,
Glul, Zfp213, Rpl31, Birc5, Traf7, Ubc, Slbp, Parp6, Dguok, Pttg1ip, H2bc6, Lmbr1l, Hinfp, Tmem208, Fbxl9, Slc26a2, Hnrnpc, Qtgal, Erap1, Etf1, Dbnl, Ube2t, Iqgap1, Hint3, Matcap2,
Anln, Med7, Srp54c, Srp54b, Zfp148, Sap130, Trmt6, Slc25a39, Mcm8, Prr14l, Ap5z1, Ube2d3, Txn2, Mlh1, Epm2aip1, Plekhf2, Ufl1, Ubac2, Slc72a1, Kansl2, Rnaset2b, Micu1, Xpo6, H2ac20, Actn4,
Canx, Thoc1, Klf7, Trmt1l, Swt1, H2-T10, Nup214, Asxl2, Bcl10, Selenof, Hs2st1, Casc3, Pih1d1, Aldh16a1, Dnajb4, Cyth1, Pisd, Klf2, Taf1d, Cdk4, Bkgd, Taf7, Focad, H2bc21, Rpl7a,
Med22, Strn, Sf3b1, Efcab14, Selenot, Trmt10c, Sft2d1, Gtf2h3, Eif2b1, Rc3h1, Ifi35, Puf60, Atl2, Rpl9, Lias, Hsp90ab1, Ppp1r15a, Plekha4, Rtcb, Mrpl17, Chmp5, Bag1, Ddx10, Txnl1, Rbbp6,
Tzmp1, Selenos, Ssbp1, Slc37a4, 2410002F23Rik, Nfat5, Map2k2, Cfap20, Acly, Cdk11b, Gmcl1, Trp53inp1, Pdap1, Bud31, Tle4, Dnajb6, Me2, Gls, Chd8, Cmpk2, Calu, Tnfaip1, Ift20, Golga5, Myo9b,
Mob4, Haus8, Isy1, Atp6v1e1, Vps4b, Rbm25, Clk4, BC049762, Ptpn2, Vps29, Rad9b, Cpt2, Tmem19, Echs1, H4f16, Fnbp4, Slc16a10, Pabpc4, Spink10, Fbxo38, Dynll1, Zfp438, Rbm27, Styxl1, Mdh2,
Limk2, Eif5, Topors, Ndufa6, Napa, Kdm4c, Sfxn2, Fnip1, Arl3, Rab5b, Zfp961, Cdc42se2, Tm9sf2, Bsg, Tmem123, Setdb2, Psmb8, Gm45935, Cab39l, Abcf2, Rnpc3, Ctsc, Arsg, Kctd18, Rb1cc1,
Srebf2, Hps5, Gtf2h1, Rps9, Ccnyl1, Xpc, Lsm3, Ralgapa2, Coa8, Bag5, Fem1c, Sdha, Ccdc127, Zfp622, H2ac21, Ints11, Cptp, Orc4, Mbd5, Lbh, Yars1, S100pbp, Rbx1, Chid1, Washc2,
Stk17b, Fasn, Gxylt1, Rhbdd2, Paip2b, Vps33a, 1810055G02Rik, Arid3b, Vcpip1, Ywhaq, Virma, Tspyl1, Noc4l, Ddx51, Mideas, H2bc4, H2ac6, Tut7, Lnpep, Saxo6, Pot1a, Atp1b3, Ubr4, Rft1, Nme1,
Grcc10, Zfp809, Peli1, Nipa2, Ttc1, Cdk13, Wdr1, Nfyc, Cited2, Exoc3, Rpl27a, Ccdc62, Rps6, Sugp1, Mau2, Acer3, Hmgcr, Ccny, Fam219a, Dnai1, Cyb5r3, Tmem87b, Nedd9, Sphk2, Rpl18,
Rita1, Ddx54, Phb2, Emg1, Rpl41, Atp6v0a1, Ptgr2, Rlf, Taf9, Rad17, Ak6, Rbm19, Ppp4c, Tsg101, Cc2d1b, Ppil4, Stat2, Mat2a, Rrm2b, Hif1an, Lrif1, Slc61a1, Map1lc3b, Cenpw, Nedd1,
Kbtbd7, Atox1, Nucleolin, Chka, Wipi2, Por, Sugp2, Armc6, Psmd3, Pcnp, Hspa4, Smim8, Dbr1, Mrps35, Eprs1, Dynlt2b, Phf14, Zfp119a, Slc35a5, Atg3, Ythdf3, Pdss2, Mknk1, Rgs2, Ppp1ccb,
Ppp1cc, H4c18, Pik3ca, Zfp963, Zfp143, Mtch1, Slc35a1, Prpf3, Rpl27, Serf2, Ndufaf7, Cebpz, Rps2, Zfp959, Hdac5, Rpl34-ps1, Rpl34, Ubald1, Rabgap1, Nup133, Ccnt2, Serp1, Eif2a, Mis18bp1, Pcif1,
Ostm1, Pnpla8, Clcn3, Ube2s, Pitrm1, Top1, Slc31a1, Fkbp15, Edf1, Rps27l, Dnm2, Slc25a30, Ccdc86, Pias1, Wdr20, Glg1, Rbm14, Gm21992, Prkrip1, Prps1l3, Mipol1, Arhgap26, Mvk, Mmab, BC029722,
Rnf4, Sfpq, Fam107b, Asb1, Ube2n, Setd5, Nfkbiz, Rab11b, Pcmtd1, Mfsd1, Exosc5, Bckdha, Ahcyl1, Kiz, Sp1, Pigt, Ndufb6, Atp5f1a, Ndufa2, Ik, Uros, Plag1, Cuta, Zc3h18, Rps29,
Flad1, Metap1, Chfr, Zbed4, Vps11, Zfp346, Net1, Poc5, Xrcc6, Desi1, Snrpa, Elf1, BC024978, Trap1, Hemk2, Strada, Txnl4b, Dhx38, Ost4, Gk5, Ubl7, Raf1, Junb, Lonp2, Clp1,
Wdr27, 1600012H06Rik, Maea, Gm9949, Adrb2, Psen1, Mroh1, Trim26, Trpm7, Bcl2l13, Rfk, Mapkap1, Rplp1, Mtmr2, Dnajc3, Ppia, Mrtfa, Mysm1, Malsu1, Eif3a, Hmgxb3, Wdr3, Gan, Rps26, Serinc5,
Tmem222, Flcn, Nolc1, Wdr89, Armc5, Ankrd17, Zfp696, Capn7, Anapc11, Alyref, Taf5, Vcl, Arih1, Ddhd2, Ndrg1, Hnrnpf, Itpr1, Rpl26, Nsun4, Atp10d, Setx, Cacybp, Ythdc1, Mcl1, Tssk6,
Ndufa13, Zfp119b, Slc16a6, Trmo, Rnf7, Ppm1g, Mmaa, Ccng1, Rnaset2a, Pnn, Cycs, Lrrc61, Gbe1, Tiprl, Prpf19, Man1a, Cct4, Leng8, Stk4, Ppp1r8, Txnl4a, Naa12, Nup58, Pdhx
